Gene list: septopallidal shell area
Species: Mus musculus (genes given as human orthologs)
Database: Harmonizome dataset Allen Brain Atlas Adult Mouse Brain Tissue Gene Expression Profiles
Set type: tissue
Association: gene-tissue associations by differential expression of gene across tissues
Measurement: gene expression by in situ hybridization

High expression (649):
HYAL2 SERPINA9 MCHR1 OR1I1 MCCC2 UPB1 GABRG3 PDYN GUCY1A1 FHIP2B GRK1 GRM3 AKAP1 WNT16 ADAM12 PRKD1 ATP5MF-PTCD1 FNDC11 PTPN5 PLAA OPRK1 CACTIN SERTAD4 TOX4 CHUK
POU3F4 NR2C1 DRD3 GNAL PCDHB12 SRSF7 LOC646862 GPANK1 KLHL7 SYTL5 SLC26A3 NETO1 CCDC146 TMTC2 ROBO1 RNASEL COL6A1 KLHL29 CHRM4 ADCY5 SNX25 PPP1R1B CRISP2 KRT15 GRM7
MMP7 DGUOK CHMP1B RBM28 CDHR3 GPRIN3 CA11 GNB4 TRERF1 KCNQ5 DXO GUCY1B1 FLRT3 PDE10A PNMA2 BBS10 CYP3A7 PPP1R2 PHKA1 ALDH1B1 ADORA2A WDCP ZNF595 MBIP EFHC2
PENK TBXA2R ADAMTS18 NT5DC1 KCNA5 STARD5 DZIP1L SPTBN4 SFTPA1 SHKBP1 CACNA2D3 MAP2K1 CLEC4D REM2 SAMD12 TMEM88 ZNF839 SH2D5 WFS1 DRD1 TOMM70 KAZN ATP7B OR5A1 RGS9
GPR6 DUS4L DDX5 CTC1 ST8SIA3 ITGB1BP1 KISS1R IFT74 CALN1 SCMH1 TESC SLMAP CHMP2A GPBP1L1 PIK3CG TEDC1 CLIP4 ERLIN1 CRYBG3 INTS10 TAC1 TRIP6 LZTS3 WDR17 ITK
STYXL2 TRAIP GPR88 GTF3C1 IVNS1ABP ZSWIM6 COL9A2 DRD5 RAB40B RNPEP LPL RIC8B H2AZ2 GPR149 CNTROB GNG7 SLC41A1 CARTPT ACY1 GPR83 CD1D RARB MESP1 SMPD3 CYRIA
FKBP1A CARHSP1 SMG5 WNT2 TBC1D16 DCAF13 ALCAM KCNA4 RCVRN TATDN3 EED PARD3 ALG10 C16orf46 CHTF8 SOX8 RPS6KA5 TRANK1 MCM3AP APEX2 CYB561D1 SLC4A3 ELMOD1 METTL9 AEBP2
HSCB SYDE2 LINGO3 FGD6 PCDH8 STRN DBR1 ISG20 TACR1 TMOD1 AREL1 STRIP2 GAD2 JPH4 GRIN1 SLC30A2 TXNDC16 RAP2B BCL11B TENT2 CPSF3 TEAD4 PCDHGA10 CRELD1 SLC35D3
KLHL10 PKP4 ADD2 OR52I2 DRD2 PIWIL2 NDRG4 ARX SGCZ MAP6D1 USP50 TCERG1L CNTNAP2 PRKCH HIRIP3 PPP1R9A GALNT4 TBC1D8 NUP93 TRMT61A SMAD4 ZFR DHX40 ABCG8 MORN1
RPS6KA4 SERPINB2 EXOSC5 KCNIP2 ARPC1A PTTG1IP UNC79 RBPJL LHX6 TBC1D10C HNRNPH1 DDX52 MYT1L KPNA7 MEIS2 RGS2 TGFBR1 PTGES ARHGAP28 SPATA13 VAV1 HNRNPC ZBTB20 SLC25A29 MED16
ZFYVE21 RASD2 KCNJ2 INF2 SIGIRR SMTN POU2F3 PIGB PITPNM2 ZNRF1 GTSF1L SPOUT1 CACNA1E CCDC187 GRID1 CNIH4 PHLDA1 NFATC3 GAD1 SLC43A3 MSH3 PLCL2 HIF1A CPNE5 NPAS2
RBM3 LMOD3 CHAD TAAR5 SMIM5 TENM4 FUBP3 CD247 TMCO5A TROAP TMOD3 LRRC63 PCCA C17orf58 PLA2G3 MAN1A1 FILIP1 KHDRBS1 GAN NAA40 MARK2 C1QA CINP FLT3LG DHFR
DEPDC7 RPS6KA2 MYO15A OSBPL8 PRRC2C FOXM1 XPC PRKAR2B THAP7 NLRC5 PDPK1 RBM12B SERPINB9 TJAP1 DGKB AGER INCA1 ACTN1 PPP1R3C C1QTNF3 CBR3 DLX6 ERCC8 POGLUT2 FBXW9
KDM5A E2F5 GPRASP3 ZC3H11A SCN10A RGS20 SF3B1 MN1 TTC7A CHST15 CXADR C3orf70 MBNL2 TMTC1 SPAG11B MED28 CNOT6L PHC1 GTF2H1 PSMC3IP IRF4 FAM114A2 TRAT1 ZNG1A SESN3
DHX32 SYNDIG1L SOST SAFB HPCA ZNF513 KCNK2 ABL2 TRIM6 TMEM131L YTHDF2 BCR DGAT2 CFAP70 KDM3A SNTG2 SOCS3 SEMA5B CHRNA2 IGFBPL1 SPOCK3 MDGA2 NRAP XRN2 ELMO1
DGKH VCPKMT RASGRP2 TARBP2 NUP88 BPIFA1 JCAD ZBTB38 TDRD3 FGF14 LHFPL4 TRDMT1 TBX2 ACTBL2 QSOX2 OR4C3 SLC35D2 CD4 ADGRB3 TMEM186 LHX9 LCN2 TSC22D1 AARSD1 TIAM2
METTL2A CSMD3 ALOX12 CCDC6 DCT SMC5 C18ORF21 ZBTB7C NEU3 MEF2D ANKRD45 WNT4 P2RY10 RRAGA LRATD1 DLG2 FAR1 SLK SLIT3 WNT8A OR6F1 F11 NAT10 ADISSP TAAR9
DOK3 BTF3L4 GNPDA2 TEX36 MOB1A MNX1 STK11 LSG1 TOGARAM2 CDC42EP3 BRME1 HOXA10 PUS10 DERL3 NCOA3 GALNT18 LSM10 CCS GTF2H3 SYCP3 CCR10 HNRNPL FAM110B CIMAP1C LYPD1
CEBPD ENO4 SPATA2L PCMTD2 UGGT2 BPIFB1 NRG2 CDO1 PDE4B OR10J5 IPPK TCF3 SLC39A2 VEZF1 ARID3B YLPM1 TSNAX STK26 ZBED3 NOXA1 PLEKHA5 PCDHGA9 MB ANGPTL1 TAS2R10
ANKAR TMEM128 SLC34A3 TAS2R1 USP28 BEX4 HMGN1 KLK3 TWF1 MTERF3 KBTBD11 GADL1 TMEM201 SRARP LRRC20 PDE7B CDH8 SSBP4 STXBP2 CACNG4 CIMIP6 FGB CD79B LCA5 OR11A1
DAPK2 COL2A1 MRTFA LAMC3 YPEL2 U2SURP SMARCA1 HTR1B CD53 WDR4 CXCR4 CNTNAP3 MMP23B RMDN1 UBN1 UPF3A KCNA10 OTOF SLC17A8 GCNT3 USP37 DOCK10 BCCIP SHISA7 SPINDOC
C11orf96 BEND7 GAREM1 ETS2 ADH5 CRYM ANKEF1 ZBTB2 COMMD2 ZEB1 ART5 INSRR TTLL4 MYL1 SOWAHA HRH3 BRWD1 PLPPR5 SUN2 BRMS1L CDK17 LYPD3 FCN1 TEX22 CA12
DPY19L3 JMJD8 WDR37 H2BW2 TINAG ADRA2C LARP7 MAN2B1 GABBR1 BAZ1A R3HDML OR1Q1 LIPT1 PPP1R27 ORC5 ARHGAP10 TIFA LONP1 TRIQK FCHO1 KHK LRRTM3 KCNU1 YBX1 PDZD8
TNRC6B GRIA1 HNRNPDL KLHL5 SRM ZC2HC1B LOC100129924 ARHGEF7 XRN1 SYCN C19orf53 KAT6A DICER1 CENPH REEP6 ARMC8 DDX17 ACBD4 HACL1 ARHGEF9 PGAP1 OC90 ZMYND11 ISYNA1 GPR155
CELF5 POLD1 CYP26A1 PCDHA9 ADCK1 MPLKIP TPST1 BAIAP2 RDH10 CTTNBP2NL WFDC9 NTRK1 DMBT1 DPP4 AFG2A RRAGD UBALD1 ELAPOR1 IRF1 PDE8B RCE1 DOCK2 ITM2C ABHD17C SBF2
PPP1R26 PELI1 RTL1 PPP3CA SORBS1 PPP1R18 LOC152586 C6orf118 THUMPD1 ADAM20 CTDSPL GOLGA5 RAB11B PHF21A ATF7IP ALPG IQCE TMED1 TIAL1 DBN1 PTGS1 NTN1 FAAP20 KPRP

Low expression (597):
PIGG, GLI2, SPIN4, KICS2, LCN8, RECQL4, LIG3, FBXO16, NOL10, COLGALT2, FBLN5, SACK1E, HES2, TLR1, CDH26, RBFA, APBA1, WFDC8, MYBPC1, HDAC1, TBC1D1, ARFIP1, LAMP1, HTRA2, CPEB1,
MRPL52, C16orf90, FNDC4, ODAD4, POGLUT1, ZIC3, PRKAA1, MYO7A, MRPS18C, DHX29, NRN1, FSTL3, MAST1, MRPS34, CCDC78, GZMK, CPXCR1, RUSC2, MAGEE2, SCFD2, YPEL4, ADTRP, FBXO27, FRMPD1, ACACA,
NEK3, UBXN1, TSEN2, AMPH, RNF130, FAM228B, ACKR4, TNS1, GSDMA, C5AR1, GOLT1A, ZMAT2, VPS13A, MARCHF1, DARS1, ARAP1, AIFM3, ZBTB6, ATP13A2, NOP10, CLK3, NIF3L1, YEATS4, ITGA1, MEDAG,
EML4, FMC1, CEP72, MBD1, CCDC191, LSMEM1, ANKRD34C, EFR3B, KDM4C, ILRUN, ODF2, KIF13B, DOK7, MPDZ, CDA, DOC2A, ADORA1, TASL, CLASP1, PALM2AKAP2, LMAN2, COQ3, PRSS56, GABBR2, PDLIM4,
RNASEH1, RNF212, MRPL47, CPS1, CDK5RAP2, SPMIP8, SEPTIN3, OR5I1, SSTR5, POLR1C, DDX59, RDM1, NFIC, UBXN11, LOC100652824, PDGFA, YEATS2, TMEM216, NOX3, RAB11A, TBC1D25, TDRD9, FOXR2, LAMC2, LMX1A,
XPO4, GRM8, UPP1, EDEM3, IQUB, MAPK13, ZYX, BEND6, GAS6, ARMC3, NINJ2, SOCS4, PPARG, IHO1, FBLN7, DSTN, NAXE, DDX56, PEPD, SPA17, LYRM1, CCDC186, ALDH7A1, HS1BP3, ELP4,
HELB, GTPBP3, SLC22A4, SYVN1, TCAF2, TPCN1, RORA, SNRNP25, DYNLT5, GLB1, SERPINA3, ZCCHC2, UBE2D2, NMNAT1, LRRCC1, WRAP53, KIF1A, TAMM41, PIRT, STXBP1, MSANTD1, ACADVL, SH2B2, BMP5, MAPKAPK2,
AIRIM, FAAH, PARD6A, BCDIN3D, TTLL7, RNASEH2B, TSPO, CD70, CFAP299, KCNRG, HMBOX1, SASH1, LIM2, INPP5E, DYNC1I1, DTD2, PARP16, IFNB1, CDK14, ST3GAL6, COL12A1, SQLE, EFEMP1, PSMC6, TLE6,
SPIRE1, TMEM150C, RIGI, ITM2B, ATP4A, PLA2G7, CLEC18B, GNPTAB, SLC2A6, ATP7A, STK39, SNAP91, KLHDC2, DNAH7, TAF12, C2CD2, CYP2S1, PPP2R1B, ARSA, NELL1, ANGPT1, SOAT2, NREP, DENND5B, TPT1,
PDIA4, GALE, MIPOL1, ZMAT1, CCND3, IFT81, MAP3K6, IPMK, SELE, COX6B1, VTI1A, SPNS2, NUDT22, ADPRHL1, SRPRA, SH3GL2, SRI, KLC2, DRG2, ITPKB, SHOX2, NAF1, CRKL, PRR32, CSNK1D,
INA, TIGD5, KRT73, LEPR, MAGEB18, NELFB, NECTIN1, NSRP1, GPR84, TTR, ELAVL1, SSU72, HEPH, CUBN, STYK1, LIMK1, DSN1, SYNGR1, EPHB2, MET, FOXO4, RTP4, CTTN, PLCZ1, IFTAP,
AK8, GAL3ST4, DOCK9, CISD1, KRT27, CCNG1, SRP54, SLITRK1, PSMD2, ERCC3, VGLL4, ACOX2, CIMIP4, SLC39A4, FAM8A1, SATB2, KIF2B, TRAPPC6A, GPN1, CDKN3, BCL9, SYT13, KLHL26, LMNTD2, TAS2R39,
DOK4, PTPRK, ARL8A, KRT1, MYBPHL, TDP2, PTPN14, POLR2A, CNOT4, NCOR2, LRRC8B, ZSWIM8, TEKT5, SPG11, PHYH, RTEL1, DNAJC6, SCEL, TXNRD3, SYP, SLC22A8, RAD21, INSR, BCAP31, KRT6B,
TBC1D31, ZBTB4, C1orf115, CNTRL, CAD, NCKIPSD, NUDCD3, TMEM255B, SEC24D, PKLR, NMU, LAX1, MRPL13, SLC16A6, PRSS58, JDP2, CD3D, NTNG1, KCNJ3, UBA3, PRDX4, TMEM98, STOML3, MCM9, RAB43,
SEPTIN7, ZBBX, EFR3A, TCHHL1, OTOG, SRP19, UBASH3B, EPS15, VPS26C, SPTLC3, CCDC68, CBX8, DAPK3, FAM89A, OR56A3, ZNF18, MATN3, LGMN, PROS1, PNPLA3, CRISP1, ZNF580, NSDHL, SKP2, FLNB,
LOC100129361, TMC3, ALG1, ARHGAP35, FADS3, TEDC2, STOML2, BEND3, VMP1, CELSR1, CKMT2, UIMC1, AFAP1, LDHD, ARHGEF25, CAMTA2, LRWD1, SLC2A2, MPP4, TAS1R2, GON4L, CHGB, RNASE6, FGF5, GBF1,
CARMIL2, LTBP3, RANBP1, SYN1, TUBA3E, ATMIN, GGPS1, CHP1, SAMD15, SPARCL1, NOTUM, CCDC88A, CCDC89, ETNK2, MMAA, UBA2, DHX37, CLDN17, ASAH2, FASN, APBB1, RALGAPA1, CSRP3, RPH3A, SCRN3,
VPS36, SAXO4, DCAF4, VSTM4, CD36, SAMM50, ZNF665, PDPN, PNPT1, SLC23A2, RPGRIP1L, ATG4B, H1-6, ATXN2, PSMA5, RAB38, IL12A, PRDM2, NAA20, USP33, MRPS2, TTLL5, MRRF, VAMP1, ZNF8,
FBN1, SUDS3, CIITA, GALNT9, LRRIQ3, CACYBP, RAC3, PDE6C, GLYCTK, CRYGN, ZKSCAN3, POLL, TPST2, PDIA3, GPKOW, PDGFB, BLZF1, GDPD2, NPBWR1, HK1, KATNB1, PEX5L, ARL1, ZFP37, USP51,
ABCB8, ATP8A2, FNTB, ELOA, GNAS, RAB5C, OLFM1, SLC25A36, ASB12, TYMP, B4GALT6, LYNX1, SPRYD7, CDR2, GPATCH2, CYB5R1, PSMB3, RHOBTB1, TSPAN8, ANKRD13D, ZC3H7B, LOC102723899, STRIP1, NDUFB8, DAB2,
TCEA2, KLB, ATP1A4, RGS3, MYBL2, ATL3, CHRNA7, TLL1, UBE2Q1, KCNMB2, TULP4, BLOC1S5, NR2F1, TTN, ITIH4, IGFBP5, ANKRD35, HOXB2, ACTN2, OTOR, MED12, AHNAK2, AGAP3, SSNA1, HDDC3,
EMID1, GNS, POLRMT, CRIPT, ITGA6, USP18, RND3, BLOC1S4, GLIS3, DSCAM, CRACR2B, RAP1GAP2, PLCXD3, ANKS1A, FOXI1, ZMIZ1, VASH1, RLIG1, TRAF2, ZNF519, SCAPER, PSMB7, DUOX1, TMEM154, SCAMP1,
FASTKD1, BRAT1, TTC19, NEUROD1, CDAN1, TRMT10B, MASTL, G6PC3, UNCX, DPCD, NUDT5, PI4K2A, CSAD, PARVA, RRAS, DDX25, DUSP13B, HERC2, LY6E, CD83, NPTX1, GATAD2A, STARD10, PLA2G2E, OR52J3,
ING3, GREB1, IGSF9B, BDH2, TMEM71, FLOT2, MRGPRF, KLHDC7A, PPIB, NEUROG2, GOLPH3, ABCA5, FBXW8, DIPK1B, PTPMT1, CRAMP1, ELL2, TAX1BP3, HCN1, M6PR, ZEB2, PSMB10
